Organism: Homo sapiens
Source: Harmonizome dataset Pathway Commons Protein-Protein Interactions
Set type: interacting protein
Association: protein-protein associations from low-throughput or high-throughput protein-protein interaction data
Measurement: association by data aggregation

Genes (83):
- TIMM8A (translocase of inner mitochondrial membrane 8A)
- NRF1 (nuclear respiratory factor 1)
- GLG1 (golgi glycoprotein 1)
- ENDOD1 (endonuclease domain containing 1)
- PGRMC1 (progesterone receptor membrane component 1)
- SEL1L (SEL1L adaptor subunit of SYVN1 ubiquitin ligase)
- UGGT1 (UDP-glucose glycoprotein glucosyltransferase 1)
- CTSD (cathepsin D)
- TIMM8B (translocase of inner mitochondrial membrane 8 homolog B)
- SEC62 (SEC62 preprotein translocation factor)
- APP (amyloid beta precursor protein)
- ITGAL (integrin subunit alpha L)
- HSPH1 (heat shock protein family H (Hsp110) member 1)
- NSFL1C (NSFL1 cofactor)
- DERL1 (derlin 1)
- DHCR24 (24-dehydrocholesterol reductase)
- RAD23B (RAD23 nucleotide excision repair protein B)
- SRPK2 (SRSF protein kinase 2)
- LMAN2 (lectin, mannose binding 2)
- TRBV12-3 (T cell receptor beta variable 12-3)
- TRBC1 (T cell receptor beta constant 1)
- CHAF1B (chromatin assembly factor 1 subunit B)
- CLN6 (CLN6 transmembrane ER protein)
- PIP4K2A (phosphatidylinositol-5-phosphate 4-kinase type 2 alpha)
- SPCS3 (signal peptidase complex subunit 3)
- CAPN1 (calpain 1)
- NPLOC4 (NPL4 homolog, ubiquitin recognition factor)
- RNF5 (ring finger protein 5)
- SUN1 (Sad1 and UNC84 domain containing 1)
- ERGIC3 (ERGIC and golgi 3)
- SEH1L (SEH1 like nucleoporin)
- RAB5IF (RAB5 interacting factor)
- FLOT1 (flotillin 1)
- CHI3L2 (chitinase 3 like 2)
- ITM2B (integral membrane protein 2B)
- PHB1 (prohibitin 1)
- CLGN (calmegin)
- AP1M1 (adaptor related protein complex 1 subunit mu 1)
- CALR (calreticulin)
- BCAP31 (B cell receptor associated protein 31)
- ATP2A2 (ATPase sarcoplasmic/endoplasmic reticulum Ca2+ transporting 2)
- LDLR (low density lipoprotein receptor)
- SDF2 (stromal cell derived factor 2)
- TIMM13 (translocase of inner mitochondrial membrane 13)
- ATL3 (atlastin GTPase 3)
- SEC61A1 (SEC61 translocon subunit alpha 1)
- CKAP4 (cytoskeleton associated protein 4)
- SURF4 (surfeit 4)
- HACD3 (3-hydroxyacyl-CoA dehydratase 3)
- SSR4 (signal sequence receptor subunit 4)
- RHOC (ras homolog family member C)
- ATP2A3 (ATPase sarcoplasmic/endoplasmic reticulum Ca2+ transporting 3)
- VCP (valosin containing protein)
- SPCS2 (signal peptidase complex subunit 2)
- MESD (mesoderm development LRP chaperone)
- FBXO6 (F-box protein 6)
- RAD23A (RAD23 nucleotide excision repair protein A)
- RABGAP1 (RAB GTPase activating protein 1)
- UBC (ubiquitin C)
- KIR3DL1 (killer cell immunoglobulin like receptor, three Ig domains and long cytoplasmic tail 1)
- UFD1 (ubiquitin recognition factor in ER associated degradation 1)
- RPN1 (ribophorin I)
- PRKCSH (PRKCSH beta subunit of glucosidase II)
- TMEM38B (transmembrane protein 38B)
- FAF1 (Fas associated factor 1)
- ERLEC1 (endoplasmic reticulum lectin 1)
- VTI1A (vesicle transport through interaction with t-SNAREs 1A)
- HM13 (histocompatibility minor 13)
- ERGIC2 (ERGIC and golgi 2)
- ACBD3 (acyl-CoA binding domain containing 3)
- ITGB2 (integrin subunit beta 2)
- PHB2 (prohibitin 2)
- DNAJB11 (DnaJ heat shock protein family (Hsp40) member B11)
- OS9 (OS9 endoplasmic reticulum lectin)
- GANAB (glucosidase II alpha subunit)
- PDIA3 (protein disulfide isomerase family A member 3)
- KIR3DL2 (killer cell immunoglobulin like receptor, three Ig domains and long cytoplasmic tail 2)
- SDF2L1 (stromal cell derived factor 2 like 1)
- SPAG5 (sperm associated antigen 5)
- VAPA (VAMP associated protein A)
- EMC1 (ER membrane protein complex subunit 1)
- LMAN1 (lectin, mannose binding 1)
- RER1 (retention in endoplasmic reticulum sorting receptor 1)

Gene set: NGLY1
N-glycanase 1. This gene encodes an enzyme that catalyzes hydrolysis of an N(4)-(acetyl-beta-D-glucosaminyl) asparagine residue to N-acetyl-beta-D-glucosaminylamine and a peptide containing an aspartate residue. The encoded enzyme may play a role in the proteasome-mediated degradation of misfolded glycoproteins. Multiple transcript variants encoding different isoforms have been found for this gene.[provided by RefSeq, Feb 2009] (NCBI Entrez Gene Database, 55768)
Link: http://www.ncbi.nlm.nih.gov/gene/55768
